Organism: Homo sapiens
Source: GenCC gene-disease validity submissions

Genes (1):
- WASHC5 (WASH complex subunit 5): moderate (autosomal dominant, ClinGen) PMID:17160902 PMID:20833645; supportive (autosomal dominant, Orphanet) PMID:17160902; strong (autosomal dominant, PanelApp Australia) PMID:17160902 PMID:23455931

Disease: hereditary spastic paraplegia 8
Identifier: MONDO:0011339
